# Alport syndrome 3B

Organism: Homo sapiens
Source: Rat Genome Database disease ontology annotations
Evidence codes: IAGP association of genotype and phenotype

An Alport syndrome that is characterized by glomerular basement membrane abnormalities and that has material basis in homozygous or compound heterozygous mutation in the COL4A3 gene on chromosome 2q36. Sensorineural hearing loss and ocular manifestations may be present.

Genes annotated directly (1):
- COL4A3 (collagen type IV alpha 3 chain): IAGP from OMIM; IAGP from ClinVar PMID:12028435; IAGP from ClinVar PMID:24854265; 1 more

Identifier: DOID:0051080
Synonyms: Alport syndrome 3B, autosomal recessive; ATS3B
Parent terms: is a autosomal recessive disease; is a Alport syndrome
